# AU565

Organism: Homo sapiens
Source: Harmonizome dataset CCLE Cell Line Gene Expression Profiles
Set type: cell line
Association: gene-cell line associations by differential expression of gene across cell lines
Measurement: gene expression by microarray

High expression (532):
GCC1, GDPD3, GPRIN2, SND1, MRPS28, ZG16, TEX56P, RBM28, SUSD2, CBX2, NBN, SYT12, IMPDH1, CAMK2G, HILPDA, ELOA2, RPS6KA5, LACTB2, STAC2, RNF114, TMEM63A, GPD1L, ARFIP2, GSDMB, MMEL1,
TRIL, SLC35H1, DERL1, POR, GFER, CLN3, PEX2, SSMEM1, GRHL1, POLD2, COMTD1, TSSK2, CDK12, TBATA, ARF5, TNP2, EMC9, ZC2HC1A, ZNF800, C8orf76, ACAA1, MGC27345, OVGP1, C11orf86, SND1-IT1,
INF2, DECR1, MRPL13, FBXL20, GRAMD2A, ATP6V1C2, CASC3, ERVW-1, ZNF710, LYPD3, PXMP4, CDC6, LOC100652999, NRDE2, S100A9, C17orf58, MYLK3, WIPF2, SLC5A6, MSL1, GJA5, TGM1, PP14571, SELE, LBP,
SLC9A8, NDUFB9, DNAAF1, AURKC, CACNB1, SYT15, MACROD1, TP53INP2, GGCX, S100A8, TFAP2C, LARGE2, GALNT17, C2CD2, PTPN21, HPX, TSPYL6, ATP6V0A4, DEFB129, INHBB, DHRS2, DDRGK1, TRIM3, FASTKD5, ACOT6,
GPC5, LOC100506358, HAGHL, CCDC120, H2AP, AGXT, PHKG1, LOC283194, LOC100506497, TTC36, LMTK3, MRPL24, GORASP1, MED1, RASGEF1A, RAB15, TMEM63C, BLTP2, SELENBP1, ARF3, ANP32D, ERBB2, ADCY6, GHDC, GMPPB,
CLEC4GP1, NUDT22, KRABD1-AS1, ZNF467, METTL3, HID1, MED24, OTOR, CRACR2B, DDX56, POLDIP2, GSTZ1, SERHL2, PLBD2, DCAF4L2, DHRS13, NCCRP1, TMEM165, NT5C3B, GM2A, VSTM2L, MRPS34, ATP6V1F, BPIFA4P, TACR1,
NDUFB10, TMEM150A, AGBL3, TMEM25, GET4, OPTC, TMEM132A, TH, COQ6, PSMD3, CPN2, DIO1, MYD88, ART5, NTAQ1, CCDC47, ATAD2, RABGGTA, TGFB3, ATP6V1B1, MROH6, PKP3, ZSWIM1, LOC100129476, DNAJB12,
FAM110A, NKAPL, CYP4Z1, PRSS27, TMEM79, CYP4F8, MDH2, TMEM70, EFHD1, TTC21A, PRRT3, PIGS, S100A14, LRFN4, ARFGEF2, GRB7, SYT7, ZNF704, SPATA1, TRIM40, DNAH17, RELL2, PRKCD, SLC39A1, ALG14,
TDRD1, PLEKHA8, SYNGR3, CAPN13, EFCAB11, MAB21L4, FLJ32790, STAT3, IP6K3, SLC15A1, CDK13, PEX11A, REN, COX14, STARD3, HGFAC, NVL, TMPRSS13, SMCP, HSD17B10, UQCC1, P3H4, MKKS, HARS2, METTL17,
UBOX5, TSPAN9, RHOV, RABEP2, ERAL1, CDH20, NR2F6, SLC8B1, SDR9C7, FBXO39, CACNA1D, C21orf91-OT1, LGALS3BP, KRABD3, MB, SLC12A9, ORM2, SCYL1, LOC150051, SLC11A2, CAPS, SULT1A2, HACL2, AUP1, VGLL1,
UNC93B1, SACS-AS1, MCRIP2, LOC253573, HDAC11, ADCY5, LETM1, NRAD1, TEX35, ENDOU, SCGB1C1, PNP, LRRC3, CYP4B1, NSUN5, BCAS1, P2RY6, MSMB, IVD, APEH, GFRA4, ZBTB7B, ACOT4, INHA, HARS1,
ABTB2, PADI2, ATP13A5, SCO2, KRT4, SREBF1, RBP5, MYH8, STX6, YWHAH-AS1, EML3, ORM1, MCCC1, TIMM10, PGAP3, WASHC5, CPS1-IT1, TACC2, CSTF1, MFN1, KAT2A, DBI, ADAM3A, ALDH3B2, MAPK8IP2,
CASP14, CTNNA1, SPDEF, SLC35A4, DTNB, VIPR1, ORMDL3, DSCAM-AS1, TPD52, ZNF341, ITPA, ENGASE, ACADVL, NFYB, SOS1, ENTREP3, LOC283588, CRISP3, ATP2A3, SLC41A2, EPHA1, TRAV6, SLC67A1, LDHD, GLYATL2,
SRA1, REDIC1, PTPRU, PYY2, OPRPN, TYRO3P, PSAPL1, IL12A, OR10C1, CARMIL1, MYO7A, KIAA1210, PNPLA2, RMND5B, HSD17B1, TINCR, RAB3D, SCGB2A2, DLG3, SYT8, CPS1, MAFK, LPCAT3, S100A16, ANTKMT,
CTSD, FOXR1, PIGR, PIGU, CNNM4, PWRN2, CNDP1, TYW2, OSGIN2, ATP5MF, CBLIF, LRTM1, TBX4, BRAT1, SPTBN2, GLTP, TMEM62, SEC24C, MAGIX, ARHGEF15, STUB1, CREB3L4, LOC441179, CBX8, MBLAC1,
SUCLG1, PLEKHA6, GGT6, GGCT, PIM3, MAEL, SPPL2A, TMEM184A, MTFP1, TBC1D30, IFNA21, ZFYVE19, MTLN, CYB561, DNPEP, MIEN1, PDZD2, C8A, CLEC3A, UQCR10, CBX4, KCNJ5, TBL2, VMA12, MFAP3L,
ECI1, ADIPOR2, SLC14A2, TRAF4, COX7B, TRIM50, TMEM109, SLC51A, ZHX1, NANOS1, RNPEP, PDPK1, MUCL1, LOC100506558, FAM186A, NDST1, TIMM9, SLURP1, LMO1, CNGB1, TFAP2D, PLEKHB2, GPATCH4, PIP4P1, PLIN1,
KRT25, MRPS16, GNGT1, C20orf202, CMAHP, PRB4, OVOL1, CANT1, SLC22A11, EGF, LELP1, CRIP2, EGFLAM-AS2, AKTIP, KLHDC2, TKT, PNKD, CRTC2, CPTP, FBLN1, PLCH1, ASL, RMDN1, ZBTB10, PTPN23,
ARFGEF3, CACNG4, SECTM1, RHOB, DGKZ, SLC39A9, DCAF11, CYP4Z2P, NDUFA2, VSIG2, WASL, TBC1D31, FLVCR2, ZMIZ1, MYOZ1, HIGD2A, LILRB2, TTYH1, RAP1GAP, GASK1A, TTC39A, DNASE1, SLC2A11, UBAP2L, NDRG3,
BCL7B, PSORS1C2, ZNF474, NECAB3, LARP1, SLC45A3, RGL2, RORC, PC, NANS, FBXL19-AS1, DLX3, ETNK2, BPIFB4, GLRX2, PROKR2, LOC100130264, ACOT8, OXSR1, GALNT18, LOC100506557, FASTKD4, ANGPT4, CHD4, HEBP2,
CTNND2, NSUN5P1, N4BP3, TYW1, LAD1, PRKAR2A, FER1L5, SRARP, PARP2, ITFG1, CLIC3, SHPK, CLMN, CHCHD1, SLC4A2, TRBV7-8, NOBOX, PPP1R3D, PLAC1, CDKL1, COMT, RRBP1, AP5S1, PANX3, RILP,
EEF1A2, IL38, KRT81, EPS8L2, TPRN, IQCF4P, EIF3H

Low expression (250):
RNF166 CRIPAK ZNF554 VIRMA RASSF3 NUP42 HMGN4 LINC00619 TRAV17 INTS8 C1QTNF12 WFIKKN2 MTERF3 TMEM44 DZIP3 OTULIN SLC7A10 COQ5 EMC2 HSPBAP1 SDHAF4 PIP4K2B SPOP CARD8 P3H1
PRIMPOL CTNNAL1 COX11 PHF19 POLR3GL LOC100506258 RBM12B MTRFR UQCRB PPP2R3B DCAKD ZDHHC4 CAPS2 MAPRE2 DPY19L1 ZNF23 PLEKHM3 SNHG6 SLC25A38 NISCH KLHL15 AGPAT1 NSMAF RORB PACRG
ZNF251 PRPS2 TERF2 C5orf15 TBC1D19 INPP1 WDR19 IMPA1 CCNJ DDX52 NPEPPS SGCZ TLCD3A ZC3HAV1L TRIAP1 ZFP90 MPP1 ZFYVE28 ZSWIM6 CXCL5 CCNK SMYD3 EIF3E KCNH8 AGPS
TMUB2 SLC68A1 LOC100130452 CDNF HAS3 C5orf24 CPNE5 FRA10AC1 NEK9 CBLB CDC27 NIPA1 MGAT2 TUBA1A E2F5 BDH2 ESD THEMIS GGNBP2 CFAP418 ACADS WDR82 SLC38A5 DDB2 FTL
ZNF358 UVSSA IFNA10 PPP1R21 TMEM35B PDP1 ZFR2 GAS8-AS1 KANSL1 ARL6IP6 SNX25 GTF2E2 PSPH C3orf85 PTDSS1 AP1S2 ISCU TAF7L CREG2 C12orf43 HSDL1 KIAA1328 IKBIP MAP4K4 TRAF5
ZNF189 ARL13B MED13 SLIT2-IT1 BLOC1S6 ZNF182 DPYSL2 ZNF275 AP2B1 DPY19L4 NPTXR DSG1 KEAP1 FKBP7 IFNGR2 BBIP1 RGS2 RIDA EME1 ZNF430 LOC401324 TMEM107 BLOC1S2 LOC100506844 SLC25A20
ZNF30 SLC26A7 ABRAXAS1 KLB TSPAN11 SLC25A4 ZNF493 MOB1B SYNRG IDI2-AS1 BBS10 ZNF25 FAM13B SLF2 CHIC1 AMT SLC13A1 BTN2A2 CORO1C PTGFR ANP32E SLC35B3 PHYH ZSCAN26 TMEM204
RFC1 FMNL3 ACTG1 REXO1 MMP7 SLC22A3 RECQL KRCC1 LOC283693 FBXO4 RAD51C RNF170 SMNDC1 ZNF250 OR7D2 FAM135A SPATA33 CAMLG GABARAPL2 ARL3 POLR2K RPP30 CCDC90B SMG8 SNF8
PLPBP F8 CALCOCO2 APPBP2 STX2 C12orf60 TMEM67 OR5P3 CBX5 TSC1 RACGAP1P1 AMELY BRIP1 POGLUT1 CUEDC2 LOC100505878 FBXL12 OPCML FADS2 STK39 ZCWPW1 RNASEH2B SLC16A1 IRS2 POU4F2
TCERG1L EFHB FAM161A PAQR8 RAD51D ZFP42 LETM2 USP6 RABEPK ZNF440 DRC9 SMAD4 AP3M2 GNB5 IFT81 CCDC82 PCDHA10 EXOC2 PCBP4 EOGT SANBR DUSP19 ITGB3 MIB2 ILDR2
